Organism: Homo sapiens
Source: miEAA, miRTarBase mature

microRNAs (19):
hsa-miR-106b-5p, hsa-miR-124-3p, hsa-miR-186-5p, hsa-miR-192-5p, hsa-miR-215-5p, hsa-miR-29b-3p, hsa-miR-3151-5p, hsa-miR-423-5p, hsa-miR-4433a-3p, hsa-miR-4434, hsa-miR-4516, hsa-miR-4768-3p, hsa-miR-486-3p, hsa-miR-5703, hsa-miR-6758-5p, hsa-miR-6760-5p, hsa-miR-6770-5p, hsa-miR-6856-5p, hsa-miR-92a-2-5p

microRNA set: NID1
